Organism: Drosophila melanogaster
Source: Gene Ontology annotations
Aspect: biological process
Evidence codes: TAS traceable author statement

Genes annotated directly (2):
- dsx (doublesex): involved in, TAS PMID:11256069; TAS PMID:12957543
- bab1 (bric a brac 1): involved in, TAS PMID:11256069; TAS PMID:11494318; TAS PMID:12459721

Further genes annotated to more specific terms (1):
Abd-B

GO term: sex-specific pigmentation
Establishment of a pattern of pigment in one sex that is not observed in the other sex.
Identifier: GO:0048071
Parent terms: is a developmental process involved in reproduction; is a developmental pigmentation; part of sex differentiation
Child terms with annotated genes: male pigmentation (1)
